# him-5 (High Incidence of Males (increased X chromosome loss))

Organism: Caenorhabditis elegans
Source: TransmiR v3, ChIP-seq

Level 1: binding at a predicted promoter (2):
cel-mir-239a, cel-mir-249
